Organism: Homo sapiens
Source: Enrichr library Rare Diseases AutoRIF Gene Lists
Set type: genes associated with a disease
Resource: https://amp.pharm.mssm.edu/geneshot/

Genes (51):
CRP, CAST, ALG1, AGA, APC, SCT, FGA, OAT, ALG9, GPT, KIT, FAP, POLI, IK, SOS1, DPAGT1, PROS1, IGFBP3, BAD, PTPN11, PF4, TAT, CGA, MAL, SERPINC1,
ENDOU, TFPI, F2, VWF, C4B, TG, PIP, MTHFR, IGF1, NOTO, GAL, PTS, CDA, CBS, ACD, PMM2, PLG, BCR, TNF, PGM1, GPI, ABO, MAG, TTPA, MPI,
HRG

Gene list: Congenital antithrombin deficiency
